Organism: Homo sapiens
Source: ChEA3 tissue library, adipose
Content: genes co-expressed with the factor in samples of this tissue

Co-expressed genes (300):
COL1A1 NPAS1 MAGED1 FZD2 DLX2 CTXN1 FHL2 CKAP4 P3H3 NAT14 NCDN WDR1 TPM2 PFN2 CHPF2 FOXL1 PDLIM7 ARHGAP23 LOXL1 ACTN1 CHPF COL1A2 ULBP2 ARSJ MAMSTR
RP11-1166P10.1 GRIN2D EDIL3 CTPS1 PIK3R2 BRSK1 TRIM62 GALNT2 SLC35A2 TRIM46 BMP1 ACTG1 APLP1 FMN2 LMO7 RP11-501C14.7 WLS RP11-359E7.3 TNFRSF12A RGS4 LRRC73 IFNWP19 P3H4 SLC39A13 IGF2BP1
SLC35B2 SEC61A1 P3H2 ERBB2 PLOD1 PTGER1 TUBA1C PCDH10 P3H1 TBC1D2 TRAF4 MARVELD1 FNDC10 CCDC190 PRAF2 PYCR1 GOT2 PRSS12 BAX CNN2 FOXD1 NT5DC2 GLI2 C11orf87 CBARP
AC234582.1 NGF C12orf75 CALU KCTD17 TMED3 PRRX2 GPX8 AJUBA ALCAM SERP2 GPSM1 SPEG DKK3 NAB2 SLC20A2 LRRC42 FKBP10 DUX4L26 CHSY3 ITGBL1 MATN3 MAGED4B VASN TES
ARMCX2 SLC4A2 DLX1 UBE2S LOXL3 PHLDA2 RAB34 MICAL2 EMP3 UBE2Z F2RL2 STX1A EXT1 TTYH3 OXTR KLF5 PDLIM4 MAGED4 SLC39A7 SLC6A9 NID2 SMPD1 TMED9 ERCC2 TSPAN5
MBOAT7 PLXNB2 ZFP69B RAI14 RP13-608F4.5 NIBAN2 FBLIM1 B3GALT2 FIBIN CCN2 RAVER1 SERPINH1 KIF3C CREB3L1 YY2 CALD1 GPC1 GALNT10 LRRC59 POGLUT2 TLCD3A CERCAM AMPD2 ADAM9 NRSN2
NPW KCTD5 SERINC2 MAGED2 SEC24D KLF16 POFUT2 RTL8B DDAH1 SACK1G THSD4 PVR ANKRD34A ACTA2 FKRP KCNQ5 PNMA2 RAB11FIP5 TENT5B MGAT4B NOMO1 VARS1 DDOST PROSER2 TM9SF1
GNB3 CPLANE2 BGN FN1 PLIN3 TAGLN TEAD3 MRC2 TFG COL11A1 GLIPR1 F2R TRPC4 LTBP1 B3GNT9 AFP SCARF2 DSP FLNC ZNF497 IGF2BP2 XXYLT1 S100A3 ANKRD52 DENND2B
OSTC MARCHF4 CFAP119 PRKCA NIPAL3 AMH FBXL16 TRPV4 CANT1 CARM1 LLGL1 ZYX EMILIN1 FKBP1B BDNF PRMT6 TMEM263 COL8A1 DLG4 ENDOD1 TOMM34 CLCF1 UBFD1 QSOX1 CHST2
MYDGF APCDD1L GLIS2 B4GALNT4 SEPTIN9 RAD51 PLOD3 COL4A5 SIGMAR1 SLC16A3 AFAP1 SLC7A1 GNPNAT1 RELL2 NPTN KTI12 ELK1 TRAM2 TMEM217 PAK4 ADAM23 SIPA1L1 CCDC8 ITGA5 ARF4
NUDT11 NSMF MLLT11 SLC2A1 MSX2 SLC22A17 CNTNAP1 EVA1A FBXL19 ADAMTS7 PPP5C MTHFD1L NCS1 LYPD1 VCL PRSS35 SHISA4 TUSC3 DAG1 GARS1 MAB21L1 MNMIP1 SOX12 IGF2BP3 IGFBP2
SYDE1 ARMC12 NOMO2 SCRN1 TMEM198 PDLIM2 NACC1 TNFRSF10B PRR15 ACTG2 COMT SIX2 TEDC2 ARHGAP39 RHCE SSR4P1 SCUBE3 EXTL1 P4HB U2AF2 TGFB1I1 SEC13 MMP23B CLSTN1 PSD2

Transcription factor: FOXC2 (forkhead box C2)
